# developmental and epileptic encephalopathy 69

Organism: Caenorhabditis elegans
Source: Alliance of Genome Resources disease annotations
Evidence codes: IEA electronic annotation

A developmental and epileptic encephalopathy characterized by early-onset refractory seizures, hypotonia, and profoundly impaired development that has material basis in heterozygous mutation in the CACNA1E gene on chromosome 1q25.3.

Associated genes (1):
- unc-2 (Voltage-dependent calcium channel type A subunit alpha-1): implicated via orthology, IEA based on CACNA1E (Hsa)

Identifier: DOID:0112205
Synonyms: CACNA1E-RELATED CONDITION; DEE69; early infantile epileptic encephalopathy 69; EIEE69
Parent terms: is a early infantile epileptic encephalopathy; is a autosomal dominant disease; is a developmental and epileptic encephalopathy
